Hypothermia, natural
Homo sapiens, DisGeNET, curated associations

UMLS: C0020672
Class: Finding

Associated genes (14):
- CHRNB2 (cholinergic receptor nicotinic beta 2 subunit): score 0.30; CTD; 1 papers
- CNR1 (cannabinoid receptor 1): score 0.30; CTD; 1 papers
- GCG (glucagon): score 0.30; CTD; 1 papers
- GNRH1 (gonadotropin releasing hormone 1): score 0.30; CTD; 1 papers
- IL12A (interleukin 12A): score 0.30; CTD; 1 papers
- IL12B (interleukin 12B): score 0.30; CTD; 1 papers
- LHB (luteinizing hormone subunit beta): score 0.30; CTD; 1 papers
- NOS2 (nitric oxide synthase 2): score 0.30; CTD; 1 papers
- PRKCD (protein kinase C delta): score 0.30; CTD; 1 papers
- SOD1 (superoxide dismutase 1): score 0.30; CTD; 1 papers
- TNF (tumor necrosis factor): score 0.30; CTD; 1 papers
- TRH (thyrotropin releasing hormone): score 0.30; CTD; 1 papers
- TSHB (thyroid stimulating hormone subunit beta): score 0.30; CTD; 1 papers
- NCF1 (neutrophil cytosolic factor 1): score 0.30; CTD; 1 papers
